GO term: negative regulation of microglial cell activation
Species: Bos taurus
Database: Gene Ontology annotations
Description: Any process that stops, prevents or reduces the frequency, rate or extent of microglial cell activation.
Identifier: GO:1903979
Synonyms: down regulation of microglial cell activation; down-regulation of microglial cell activation; downregulation of microglial cell activation
Parent terms: is a negative regulation of macrophage activation; is a negative regulation of neuroinflammatory response; is a regulation of microglial cell activation
Regulates: negatively regulates microglial cell activation
Aspect: biological process
Evidence codes: IEA electronic annotation; ISS sequence or structural similarity

Genes annotated directly (3):
- GRN (granulin precursor): involved in, IEA
- LDLR (low density lipoprotein receptor): involved in, IEA
- NR1D1 (nuclear receptor subfamily 1 group D member 1): involved in, ISS
